Organism: Caenorhabditis elegans
Source: WormEnrichr library GO Molecular Function AutoRIF
Set type: genes linked to the term through PubMed papers that mention both

Genes (48):
- add-1 (Adducin-related protein 1;Class II aldolase/adducin N-terminal domain-containing protein)
- cav-1 (Caveolin;Caveolin-1)
- cav-2 (Caveolin-2)
- cng-1 (Cyclic nucleotide-binding domain-containing protein)
- daf-2 (Insulin-like receptor subunit beta;Protein kinase domain-containing protein;receptor protein-tyrosine kinase)
- dbl-1 (Protein dbl-1)
- egl-19 (Voltage-dependent L-type calcium channel subunit alpha)
- egl-5 (Homeobox protein egl-5)
- F46C5.9 (WD_REPEATS_REGION domain-containing protein)
- flp-20 (FMRF-Like Peptide)
- gap-1 (C2 domain-containing protein;GTPase Activating Protein family;Ras GTPase-activating protein gap-1)
- gap-2 (Ras GTPase-activating protein gap-2)
- gap-3 (Ras-GAP domain-containing protein;SH2 domain-containing protein)
- gcy-28 (Receptor-type guanylate cyclase gcy-28)
- gcy-35 (Guanylate cyclase domain-containing protein;Soluble guanylate cyclase gcy-35)
- gcy-36 (Soluble guanylate cyclase gcy-36)
- glr-1 (Glutamate receptor 1)
- glr-2 (Glutamate receptor 2)
- gon-2 (LSDAT_euk domain-containing protein;Transient receptor potential channel)
- hlh-14 (Helix-loop-helix protein 14)
- ins-6 (putative insulin-like peptide beta-type 5)
- ins-7 (Insulin-like peptide 7;putative insulin-like peptide beta-type 4)
- jamp-1 (JNK1/MAPK8-associated membrane protein homolog)
- let-60 (Ras protein let-60)
- nmr-1 (LITAF domain-containing protein)
- npr-1 (Neuropeptide receptor npr-1)
- ocr-2 (Ion transport domain-containing protein)
- odr-1 (guanylate cyclase)
- odr-10 (Serpentine receptor class r-10)
- odr-3 (Guanine nucleotide-binding protein alpha-17 subunit)
- odr-4 (Odorant response abnormal protein 4)
- odr-8 (Ufm1-specific protease)
- olrn-1 (G_PROTEIN_RECEP_F1_2 domain-containing protein)
- osm-10 (Major sperm protein)
- osm-3 (Osmotic avoidance abnormal protein 3)
- osm-9 (Ion transport domain-containing protein)
- prom-1 (FBXO47 ARM repeats region domain-containing protein)
- scd-2 (ALK tyrosine kinase receptor homolog scd-2)
- sma-6 (Serine/threonine-protein kinase receptor sma-6)
- srd-1 (Serpentine receptor class delta-1)
- str-2 (Serpentine receptor class r-10)
- str-3 (Serpentine receptor class r-10)
- tax-2 (Cyclic nucleotide-binding domain-containing protein)
- tax-4 (Cyclic nucleotide-gated channel)
- tph-1 (Biopterin-dependent aromatic amino acid hydroxylase family profile domain-containing protein)
- ufm-1 (Ubiquitin-fold modifier 1)
- unc-2 (Voltage-dependent calcium channel type A subunit alpha-1)
- unc-43 (Calcium/calmodulin-dependent protein kinase II association-domain domain-containing protein;Calcium/calmodulin-dependent protein kinase type II)

Gene list: olfactory receptor activity (GO:0004984)
